GO term: homologous chromosome segregation
Species: Candida albicans SC5314
Database: Gene Ontology annotations
Description: The cell cycle process in which replicated homologous chromosomes are organized and then physically separated and apportioned to two sets during the first division of the meiotic cell cycle. Each replicated chromosome, composed of two sister chromatids, aligns at the cell equator, paired with its homologous partner; this pairing off, referred to as synapsis, permits genetic recombination. One homolog (both sister chromatids) of each morphologic type goes into each of the resulting chromosome sets.
Identifier: GO:0045143
Synonyms: meiosis I, chromosome segregation
Parent terms: is a meiotic chromosome segregation; part of meiosis I
Child terms with annotated genes: homologous chromosome pairing at meiosis (4); meiotic metaphase I homologous chromosome alignment (4); meiotic centromeric cohesion protection in anaphase I (4)
Aspect: biological process
Evidence codes: IEA electronic annotation

Genes annotated directly: acts upstream of or within, IEA (4):
BUB1, CDC5, HRR25, HTA1

Further genes annotated to more specific terms (9):
CAALFM_C101180CA CAALFM_C205900WA CAALFM_C402820WA CAALFM_C406150CA CAALFM_CR02680WA IPL1 PPH21 SPO11 TPD3
